# Lymphatic Malformation 12

Organism: Rattus norvegicus
Source: Rat Genome Database disease ontology annotations
Evidence codes: ISO sequence orthology

A disease characterized by abnormalities in the development and function of major truncal lymphatic vessels, causing nonimmune hydrops fetalis that results in stillbirth in some cases. Caused by homozygous or compound heterozygous mutation in the MDFIC gene on chromosome 7q31.

Genes annotated directly (1):
- Mdfic (MyoD family inhibitor domain containing): ISO from OMIM; ISO from ClinVar PMID:25741868

Identifier: DOID:9002507
Synonyms: LMPHM12
Parent terms: is a hereditary lymphedema; is a Hydrops Fetalis
